# steroid hormone binding

Organism: Sus scrofa
Source: Gene Ontology annotations
Aspect: molecular function
Evidence codes: IEA electronic annotation; ISS sequence or structural similarity

Binding to a steroid hormone.

Genes annotated directly (4):
- GPER1 (G protein-coupled estrogen receptor 1): enables, IEA
- NR3C1 (nuclear receptor subfamily 3 group C member 1): enables, IEA; ISS
- ATP1A1 (ATPase Na+/K+ transporting subunit alpha 1): enables, IEA
- SULT2B1 (sulfotransferase family 2B member 1): enables, IEA

Identifier: GO:1990239
Parent terms: is a steroid binding; is a hormone binding
